Organism: Homo sapiens
Source: Enrichr library DisGeNET
Set type: genes associated with a disease
Resource: https://www.disgenet.org

Genes (10):
FGA NQO1 RAI1 DRD2 ADCYAP1 ANKK1 PRL CYP2D6 RGS2 MAPT

Gene list: Akathisia
